# single-stranded RNA binding

Organism: Candida dubliniensis CD36
Source: Gene Ontology annotations
Aspect: molecular function
Evidence codes: IEA electronic annotation

Binding to single-stranded RNA.

Genes annotated directly (3):
- CDC47 (DNA replication licensing factor MCM7): contributes to, IEA
- CDC54 (MCM DNA helicase complex subunit): contributes to, IEA
- MCM6 (MCM DNA helicase complex subunit): contributes to, IEA

Further genes annotated to more specific terms (7):
CD36_53180, CD36_62990, CD36_70460, LSM6, SMX4, SNP3, TIF11

Identifier: GO:0003727
Synonyms: ssRNA binding
Parent terms: is a RNA binding
Child terms with annotated genes: poly-pyrimidine tract binding (5); RNA strand annealing activity (1); poly-purine tract binding (1)
